microRNA set: Chondrocytes
Species: Mus musculus
Database: miEAA, miRWalk Organs mature

microRNAs (6):
- mmu-miR-125b-5p
- mmu-miR-140-5p
- mmu-miR-29a-3p
- mmu-miR-29b-3p
- mmu-miR-30a-5p
- mmu-miR-30c-5p
